Organism: Homo sapiens
Source: Harmonizome dataset Pathway Commons Protein-Protein Interactions
Set type: interacting protein
Association: protein-protein associations from low-throughput or high-throughput protein-protein interaction data
Measurement: association by data aggregation

Genes (12):
- UBC (ubiquitin C)
- TERF2IP (TERF2 interacting protein)
- TAF1 (TATA-box binding protein associated factor 1)
- CAND1 (cullin associated and neddylation dissociated 1)
- HNF4A (hepatocyte nuclear factor 4 alpha)
- MAX (MYC associated transcriptional regulator X)
- HNF1A (HNF1 homeobox A)
- ELAVL1 (ELAV like RNA binding protein 1)
- BMI1 (BMI1 proto-oncogene, polycomb ring finger)
- MYC (MYC proto-oncogene, bHLH transcription factor)
- UHRF2 (ubiquitin like with PHD and ring finger domains 2)
- LMNA (lamin A/C)

Set: PCNP
PEST proteolytic signal containing nuclear protein.  (NCBI Entrez Gene Database, 57092)
Link: http://www.ncbi.nlm.nih.gov/gene/57092
